anaphase-promoting complex binding
Homo sapiens, Gene Ontology annotations

Binding to an anaphase-promoting complex. A ubiquitin ligase complex that degrades mitotic cyclins and anaphase inhibitory protein, thereby triggering sister chromatid separation and exit from mitosis.

Identifier: GO:0010997
Synonyms: APC binding
Parent terms: is a protein-containing complex binding
Aspect: molecular function
Evidence codes: IBA biological aspect of ancestor; IDA direct assay; IEA electronic annotation; IPI physical interaction

Genes annotated directly (9):
- CDC20B (cell division cycle 20B): enables, IEA; IBA
- CLSPN (claspin): enables, IPI with FZR1 PMID:18662541; IBA
- UBE2S (ubiquitin conjugating enzyme E2 S): enables, IPI with CDC23, ANAPC2 PMID:23708001
- FBXO5 (F-box protein 5): enables, IDA PMID:16921029; IDA PMID:26083744
- FZR1 (fizzy and cell division cycle 20 related 1): enables, IEA; IBA
- PTEN (phosphatase and tensin homolog): enables, IPI with CDC27 PMID:21241890; IPI with ANAPC7 PMID:21241890; IPI with ANAPC5 PMID:21241890; IPI with ANAPC4 PMID:21241890
- PLK1 (polo like kinase 1): enables, IPI with FZR1 PMID:18662541
- CCNF (cyclin F): enables, IDA PMID:25557911
- CDC20 (cell division cycle 20): enables, IDA PMID:14743218; IEA; IBA
